Relations of Homo sapiens NR2F6 in MSigDB transcription factor motif sets, through Pathway Commons

NR2F6 has its expression controlled by CUX1; ESR1; ETS2; HNF4A; MECOM; NR2F2; PITX2; PPARA; PPARG; SOX9; TAL1; TCF3; ZBTB14.